fatty-acyl-CoA biosynthetic process (GO:0046949)
Homo sapiens, miEAA, GO Annotations indirect mature

microRNAs (139):
hsa-let-7b-5p, hsa-let-7c-5p, hsa-miR-1-3p, hsa-miR-1207-5p, hsa-miR-1249-5p, hsa-miR-1250-3p, hsa-miR-1255b-2-3p, hsa-miR-125b-5p, hsa-miR-1269a, hsa-miR-1269b, hsa-miR-1273h-5p, hsa-miR-1282, hsa-miR-1288-3p, hsa-miR-1321, hsa-miR-1343-3p, hsa-miR-142-3p, hsa-miR-149-3p, hsa-miR-155-5p, hsa-miR-15b-5p, hsa-miR-16-5p, hsa-miR-182-3p, hsa-miR-193b-3p, hsa-miR-204-5p, hsa-miR-208a-5p, hsa-miR-208b-5p,
hsa-miR-211-3p, hsa-miR-211-5p, hsa-miR-218-5p, hsa-miR-219a-2-3p, hsa-miR-222-3p, hsa-miR-24-3p, hsa-miR-26b-5p, hsa-miR-296-3p, hsa-miR-29a-3p, hsa-miR-29c-3p, hsa-miR-3074-5p, hsa-miR-30b-3p, hsa-miR-3125, hsa-miR-3184-3p, hsa-miR-320a-3p, hsa-miR-324-3p, hsa-miR-335-5p, hsa-miR-339-5p, hsa-miR-361-3p, hsa-miR-3689a-3p, hsa-miR-3689b-3p, hsa-miR-3689c, hsa-miR-3690, hsa-miR-378a-3p, hsa-miR-378b,
hsa-miR-378c, hsa-miR-378d, hsa-miR-378e, hsa-miR-378f, hsa-miR-378h, hsa-miR-378i, hsa-miR-3916, hsa-miR-422a, hsa-miR-4251, hsa-miR-4254, hsa-miR-4261, hsa-miR-4287, hsa-miR-4433b-5p, hsa-miR-4436b-3p, hsa-miR-4469, hsa-miR-4496, hsa-miR-4510, hsa-miR-4515, hsa-miR-4632-5p, hsa-miR-4636, hsa-miR-4640-3p, hsa-miR-4646-3p, hsa-miR-4685-3p, hsa-miR-4728-5p, hsa-miR-4739,
hsa-miR-4740-5p, hsa-miR-4756-5p, hsa-miR-4763-3p, hsa-miR-4777-5p, hsa-miR-491-3p, hsa-miR-494-3p, hsa-miR-5002-5p, hsa-miR-501-5p, hsa-miR-5010-3p, hsa-miR-518d-5p, hsa-miR-518e-5p, hsa-miR-518f-5p, hsa-miR-519a-5p, hsa-miR-519b-5p, hsa-miR-519c-5p, hsa-miR-520c-5p, hsa-miR-520g-5p, hsa-miR-522-5p, hsa-miR-523-5p, hsa-miR-526a-5p, hsa-miR-541-3p, hsa-miR-5707, hsa-miR-580-3p, hsa-miR-592, hsa-miR-597-5p,
hsa-miR-6127, hsa-miR-6129, hsa-miR-6130, hsa-miR-6133, hsa-miR-615-3p, hsa-miR-654-5p, hsa-miR-6721-5p, hsa-miR-6735-5p, hsa-miR-6758-5p, hsa-miR-6769a-5p, hsa-miR-6769b-5p, hsa-miR-6779-5p, hsa-miR-6780a-5p, hsa-miR-6783-3p, hsa-miR-6785-5p, hsa-miR-6797-5p, hsa-miR-6798-3p, hsa-miR-6799-5p, hsa-miR-6823-5p, hsa-miR-6832-3p, hsa-miR-6856-5p, hsa-miR-6857-3p, hsa-miR-6859-5p, hsa-miR-6867-3p, hsa-miR-6871-5p,
hsa-miR-6879-5p, hsa-miR-6883-5p, hsa-miR-7106-5p, hsa-miR-7113-3p, hsa-miR-7151-3p, hsa-miR-7152-5p, hsa-miR-744-5p, hsa-miR-7843-5p, hsa-miR-7845-5p, hsa-miR-8055, hsa-miR-877-5p, hsa-miR-92a-2-5p, hsa-miR-92a-3p, hsa-miR-98-5p
